# Macrophages, Large vessels

Organism: Mus musculus
Source: singleCellBase
Tissue: Large vessels

Markers, PMID 32166394 (4):
Adgre1, Cd14, Fcgr3, Csf1r

Papers: Cellular and Molecular Life Sciences
